Organism: Homo sapiens
Source: ChEA3 tissue library, urinary
Content: genes co-expressed with the factor in samples of this tissue

Co-expressed genes (300):
ZNF107, ZNF254, ZNF81, FBXL4, ZNF708, TBL1XR1, ZMYM2, ZNF138, SCAF11, ZNF292, VPS13C, MON2, PGAP1, ZNF91, FAM185A, ZNF33A, SNX13, RP11-705C15.2, NF1, OMG, BRAF, ZNF736, ZNF484, NUFIP2, SPIDR,
ZNF737, LCOR, CCSER1, AHR, FSBP, KRIT1, MKLN1, BNIP3P24, GS1-124K5.2, ZNF799, RPL9P30, ARID2, LNPEP, ZNF626, USP15, OXR1, NHLRC2, DICER1, RAD51B, SMG1P3, USP34, ZDHHC20, ZNF655, AC007000.10, RP5-1049G16.4,
SPG11, MGA, VPS8, ZNF100, RP11-420A21.1, ZNF33BP1, ZDHHC21, SNX14, CHD9, ZNF252P, ACAP2, ATF7IP, TIGD1, VPS13B, LPP, ZNF443, CEP192, USP45, BNIP3P8, RP11-255H23.2, PIGN, ZBTB37, TENT2, RP11-74D7.1, IBTK,
TAS2R30, RP11-22B10.3, SMG1, PGGT1B, RP11-30L15.4, ZNF41, NPEPPS, AKAP11, TC2N, RELCH, DENND4A, RP11-632K20.7, ZNF417, SPICE1, RP11-351O1.4, ZNF507, RP11-274B21.1, PUS7L, RUFY2, COX6CP14, BNIP3P42, RP11-255H23.5, ZNF12, ZNF808, SPDYE16,
DGKH, MLH3, ZNF160, GS1-165B14.2, ZFYVE16, KMT2C, LNPK, IKZF2, AKAP9, BIRC6, GPR22, MARCHF7, PCMTD1, KB-1562D12.3, UBE2W, TAS2R64P, BRWD3, KTN1, ICE2, ALG10B, BNIP3P25, AQR, RBAK, RP11-269G24.8, STAU2,
POC1B, RP11-5N19.3, ERI2, ZNF823, SMG1P1, ZNF586, ZNF623, ATR, ZNF776, SMCHD1, DENND4C, ALG13, ZNF257, MTND5P26, CCDC7, ZFP62, CRIPTOP5, RP11-332O19.2, GDAP2, PTK2, COX5BP3, ZFC3H1, TASOR, ZNF587B, RP11-269G24.7,
TMEM168, BNIP3P39, ADAM10, ZNF682, COG3, CCNT2, ARHGAP12, ALMS1, LARP4, RWDD4P1, ZNF436, SLF2, BNIP3P10, POU5F2, LINS1, PRR14L, ZNF43, TET2, RP11-631M21.7, VCPIP1, DDHD1, USP31, ZNF75D, FRG1KP, VWA8,
DENND1B, BPTF, CD2AP, ZNF280D, HECTD2, HNRNPRP1, ARFGEF3, PIKFYVE, DDI2, GTF2I, RP11-1023L17.1, HEATR5B, DDX18P5, REL, PSD3, ZNF780B, AP000769.1, RP11-75A9.3, PARP8, PPP6R3, BNIP3P26, ZNF37A, RP11-162G10.1, AVL9, RABGAP1L,
FNTA, B4GALNT2, ZNF460, TRIP11, HELZ, UBR2, RP11-673D15.7, ZNF253, SOS1, RP1-315G1.1, RP11-160A9.3, ZNF493, RP11-474D14.2, ERCC6, RP11-124L9.1, FSIP2, RP11-453N18.1, DMTF1, POLR2J2, PDS5A, FRYL, EEA1, PFN1P2, DCLRE1C, BLTP1,
TRIM13, ZNF440, SLX4IP, CTD-2566J3.2, POF1B, BNIP3P40, CEP350, RP11-477E3.2, TMEM87B, RP11-8L18.3, ZNF780A, RICTOR, NCOA3, ZNF562, CLASP2, ATP11B, CHIC1, AEBP2, FAM185BP, MTND2P2, ZNF700, ADAM32, ZNF75BP, MFSD8, CTD-2062A1.2,
ZNF248, RP11-351O1.3, VEZT, MAP4K5, SLC38A1, RP11-123N4.4, ZNF480, ZNF235, SPDYE10, KRR1P1, R3HCC1L, CTC-493P15.2, CYP19A1, NCOA2, RP11-393I2.2, RP11-829H16.5, TAS2R13, SLC68A2P, MCM9, PRKAA1, THADA, LONP2, CILK1, RC3H1, RP11-177N22.2,
TRAPPC6B, MAP3K2, UGGT2, PPP1R11P2, ATAD2B, ARFGEF1, BRWD1P3, ASH1L, SPDYE8, EFCAB13, RBM41, AC008746.5, NDUFS5P1, AC091492.2, ERCC6L2, ZNF207, STXBP5, AP004289.1, RP11-115C21.4, AC005154.8, ZNF561, DDX18P1, ARAP2, ZNF721, ZNF564

Transcription factor: ZNF680 (zinc finger protein 680)
